Gene set: HS821T
Species: Homo sapiens
Database: Harmonizome dataset CCLE Cell Line Gene CNV Profiles
Description: disease: giant cell sarcoma (Cell Line Ontology, CLO_0004139)
Set type: cell line
Association: gene-cell line associations by copy number variation of gene across cell lines
Measurement: copy number variation by microarray

High copy number (447):
C1orf52, PALS1, STAM, TRIM49C, FAM86B1, FAM90A2P, GNG2, LOC392196, ZNF705D, RANGRF, SLC25A35, USP17L7, USP17L2, FAM66D, FRMPD2B, LINC00324, AURKB, PFAS, CTC1, CNTROB, TRAPPC1, MIR4314, ALOX12B, ALOX15B, GUCY2D,
LOC100506990, HES7, VAMP2, PER1, DEFB130A, LOC100133267, ALOXE3, TMEM107, ARHGEF15, BORCS6, MIR4521, KCNAB3, LOC284023, CHD3, SCARNA21, CYB5D1, TMEM88, NAA38, KDM6B, SNORD10, SNORA48, EIF4A1, SNORA67, SENP3-EIF4A1, SOX15,
CD68, MPDU1, SENP3, TNFSF13, ATP1B2, WRAP53, RPL29P2, DERL2, C1QBP, SAT2, FXR2, TNFSF12, TNFSF12-TNFSF13, LOC339166, SHBG, NLGN2, SPEM1, SPEM2, POLR2A, SLC35G6, CHRNB1, ZBTB4, FGF11, TMEM102, OR1G1,
PLSCR3, TMEM256-PLSCR3, TMEM256, WSCD1, TNK1, LINC00298, EFNB3, OR1A2, SLC2A4, OR1D5, BOK-AS1, GPS2, NEURL4, ACAP1, EIF5A, YBX2, MIS12, LOC728392, RPAIN, NUP88, MIR4520-2, C17orf100, ALOX15P1, MIR4520-1, MIR1253,
SLC13A5, FBXO39, XAF1, TXNDC17, MED31, OR1D2, ZNF594, SLC52A1, DNAH2, USP6, NLRP1, LOC100130950, SCIMP, ZNF232, OR1A1, OR1E2, OR3A2, OR3A1, MIR324, ACADVL, DVL2, CLDN7, CTDNEP1, ELP5, PHF23,
GABARAP, ZFP3, SPATA22, ASPA, OR3A3, OR1E1, OR3A4P, TPSG1, CACNA1H, HASPIN, TPSB2, TPSAB1, TSR3, GNPTG, BAIAP3, UBE2I, TPSD1, C1QTNF8, ITGAE, SPDYE4, CCDC42, KIAA0753, SSTR5, SSTR5-AS1, RAP1GAP2,
ALOX12P2, SOX8, LMF1, TEKT1, ENO3, INCA1, SPAG7, CAMTA2, KIF1C, TP53, PAFAH1B1, CLUH, DLG4, OR1D4, CRAMP1, ASGR1, PIMREG, AIPL1, TRPV3, PITPNM3, DHX33, UNKL, RNF222, RPL26, LOC100128288,
KRABD2, RABEP1, MFSD6L, CYB5D2, METTL16, CLEC10A, SLC16A11, SGSM2, P2RX5, P2RX5-TAX1BP3, EMC6, TAX1BP3, PLD2, PSMB6, GLTPD2, ARRB2, MED11, C17orf107, CHRNE, SLC25A11, PFN1, RNF167, GP1BA, MNT, ANKFY1,
MYH10, SHPK, SNORD91A, TSR1, SNORD91B, SRR, TMEM204, MIR3177, JPT2, ATP2A3, UQCC4, UBE2G1, NDEL1, HAGHL, ANTKMT, CCDC78, CIAO3, METRN, TRPV1, PELP1, SHCBP1, PIK3R6, GNG13, PRR25, FAM234A,
ARHGDIG, CHTF18, MIR662, RGS11, RPUSD1, ZZEF1, P2RX1, RNASEK-C17orf49, BACC1, MIR497, MIR195, MIR497HG, ALOX12, BCL6B, SLC16A13, LOC100506713, RNASEK, ASGR2, VMO1, ZMYND15, CXCL16, MINK1, SMTNL2, CTNS, IFT140,
MPG, KCTD11, TMEM95, CCDC154, CLCN7, FBXL16, PIK3R5, PRSS27, MTRNR2L4, ZSCAN32, ZNF174, OR2C1, NAA60, ZNF597, C16orf90, PDIA2, MSLN, DHRS7C, DNAJA2, NCBP3, TM4SF5, CFAP52, NHLRC4, SNORD60, MIR4516,
RAB26, MIR3180-5, MYH4, MYH3, MYH1, NTN1, MYH2, MYBBP1A, GGT6, NLRC3, PIGQ, MIR3176, PRR35, NME4, PGAP6, LOC100134368, MIR5587, AXIN1, LINC00235, DECR2, CAMKK1, CAPN15, TELO2, PTX4, SPSB3,
HAGH, NUBP2, IGFALS, EME2, NME3, MRPS34, MIR1225, MAPK8IP3, MCRIP2, METTL26, WFIKKN1, WDR90, WDR24, RHBDL1, STUB1, RHOT2, JMJD8, TEDC2, NTN3, TBC1D24, ORC6, MYLK3, VPS35, MIR3178, AMDHD2,
CEMP1, ATP6V0C, RCVRN, ABCA17P, CCNF, MEFV, OR1F1, ZNF200, OR1F2P, PKD1, IFT38, ZNF75A, LINC00921, TIGD7, ZNF263, GLP2R, MYH13, HDIP1, USP43, GPT2, MYH8, MLST8, CASKIN1, TRAF7, RPS2,
SNHG9, SNORA78, SNORA10, SNORA64, RPL3L, MSRB1, NDUFB10, NTHL1, NPW, SYNGR3, GFER, NHERF2, ZNF598, HS3ST6, NOXO1, RNF151, TBL3, LUC7L, FAHD1, LINC00254, SPNS2, SLX4, MEIOB, OVCA2, DPH1,
MIR132, MIR212, DNASE1, HIC1, MRPL28, RAB11FIP3, LOC284009, RTN4RL1, E4F1, BRICD5, ECI1, PGP, DNASE1L2, ZSCAN10, ZNF213, ZNF205, ZNF205-AS1, PRSS21, SRRM2, ELOB, PRSS30P, PRSS33, FLYWCH2, ZG16B, PRSS41,
KREMEN2, FLYWCH1, SRRM2-AS1, RAB40C, PRSS22, ALOX15, SPNS3, POLR3K, MIR4717, MIR940, RNPS1, MIR3677, ABCA3, HCFC1R1, TNFRSF12A, CLDN9, CLDN6, PKMYT1, PAQR4, GREP1, TSC2, BICDL2, THOC6, LOC100128770, MMP25,
IL32, STX8, CREBBP, TRAP1, GAS7, SNRNP25, REPS2, NPRL3, MIR3183, MIR22, TLCD2, MIR22HG, SCARF1, TIMM22, PRPF8, RILP, BHLHA9, MYO1C, ANKRD26P1, SMG6, RHBDF1, MIR4768

Low copy number (302):
MDS2, JCAD, CIMAP1B, ROR1, HLA-DRB5, TSTD2, SPART-AS1, SPART, RAI14, TRIM71, TTTY12, ODF4, SH3RF2, OTUD7A, TRAF5, LINC01347, FBXO28, DEGS1, DAZ2, FGFR1, WDR26, CNIH4, MIR4742, MIR320B2, LBR,
STUM, SRP9, ACBD3, LIN9, MIXL1, PYCR2, LEFTY1, LEFTY2, SDE2, ABCB10, RNF187, DUSP5P1, ACTA1, NUP133, RAD51C, PCDH11Y, NBAS, TAF5L, URB2, SPHAR, RAB4A, CCSAP, CAPN8, PGBD5, LINC01341,
CCDC185, CAPN9, C1orf198, AIDA, MIA3, FAM177B, BROX, TAF1A, HHIPL2, VN1R5, LINC02897, ZNF669, SNORA36B, MIR664A, MIR194-1, MIR215, IARS2, MIR3916, ZNF496, BPNT1, NVL, NLRP3, LINC02817, ITPKB, PSEN2,
LOC100130093, JMJD4, ZNF847P, SNAP47, H3-3A, GCSAML-AS1, OR2C3, OR2W5, WNT9A, MIR5008, GJC2, GUK1, IBA57, C1orf35, ARF1, MRPL55, MIR3620, WNT3A, OR2B11, TRIM17, H3-4, H2BC26, H2AC25, MIR4666A, PRSS38,
COA6, HLA-DRB6, AHCTF1, SPRTN, EXOC8, SNRPD2P2, GNPAT, LOC149373, HNRNPU, ARV1, FAM89A, MIR1182, TTC13, ZNF670, ZNF695, SLC30A10, ZNF124, ZBTB18, MIR4671, MIR4753, MIR4677, ADSS2, RBM34, DUSP10, HLX,
COQ8A, OR2G3, GCSAML, OR2G2, OR13G1, LINC01132, OR2AK2, OR2W3, OR2L8, OR6F1, OR2T8, OR2M1P, TRIM11, EDNRB, LINC01354, IRF2BP2, OR2G6, TRIM67, FSAF1, LYPLAL1, TP53BP2, CAPN2, AGT, LOC255654, SCCPDH,
COX20, EPRS1, ZNF670-ZNF695, B3GALNT2, MIR1537, TBCE, GGPS1, SPMIP3, OR2M5, ARID4B, PARP1, OR2L1P, OR14A16, OR2L5, CNIH3, OR2L2, OR1C1, OR11L1, DESI2, TSNAX, LINC00582, COG2, TGFB2-AS1, RRP15, TFB2M,
PIK3CA, LINC00210, DISC2, CNST, DRC8, ERO1B, NID1, GNG4, LYST, OR2L3, TRIM58, LINC00184, HEATR1, LGALS8-AS1, ENAH, MAP1LC3C, EXO1, OR2T1, LYPLAL1-AS1, CHML, OPN3, MSI2, MIR4427, TLR5, KCNK1,
MAP3K21, LOC339529, EDARADD, MTARC1, DNAH14, OR2T6, OR14C36, OR2M7, OR2T12, OR2T33, LGALS8, RBMY2FP, TTTY5, MAP10, OR2M4, OR2M2, OR2M3, FH, TARBP1, EPHX1, KMO, RPS7P5, ZNF678, CEP170, KCTD3,
TGFB2, LINC01139, AURKAP1, RNU5F-1, MARK1, C1orf115, HLA-DQB1, OR2T4, MTR, CATSPERE, OR14I1, OBSCN, GREM2, LYPD8, RAB3GAP2, SUSD4, TMEM63A, NTPCR, CCZ1B, PIP4K2A, SDCCAG8, PGBD2, SIPA1L2, RCOR3, SMYD2,
MIR3123, TTTY11, ZNF692, ZNF672, FCGR1CP, GALNT2, SPATA17, SH3GLB1, ZP4, MYZAP, GCOM1, MIR3124, CPNE4, PPIAL4E, CENPF, KCNK2, WDR64, SLC35F3, RHOU, LOC100130331, LOC340357, CDC73, CSMD3, CHRM3, LILRB3,
LILRA6, EGLN1, SH3BP5L, EIPR1, GPR137B, SNORA14B, TOMM20, RBMY1A3P, RBMY3AP, DISC1, TSNAX-DISC1, LINC01310, SMARCA2, PLD5, OR2T5, GLDC, TTTY18, TTTY19, OR2L13, PCNX2, RALYL, OR2T35, PLXNA4, PNPLA4, ESRRG,
FGF7P3, H2BC18
